GO term: old mitotic spindle pole body
Species: Saccharomyces cerevisiae S288C
Database: Gene Ontology annotations
Description: The spindle pole body that exists in a cell prior to spindle pole body duplication. An old spindle pole body segregates to the daughter cell upon mitosis, and lacks active proteins involved in signaling exit from mitosis.
Identifier: GO:0071957
Synonyms: old SPB
Parent terms: is a mitotic spindle pole body
Aspect: cellular component
Evidence codes: IDA direct assay

Genes annotated directly (2):
- NUD1 (Nud1p): is active in, IDA PMID:42384729
- ATG11 (autophagy protein ATG11): is active in, IDA PMID:40173187
